CHEK2 (checkpoint kinase 2)
Homo sapiens, KEA3, Cheng.PPI library

Content: binding partners compiled by Cheng and colleagues

Interacting proteins (56):
AATF, ARHGAP1, ASF1A, ATM, ATR, BRCA1, BRCA2, CDC25A, CDC25C, DBF4, E2F1, ELAVL1, ERCC6, FOXM1, GINS2, HDAC7, HDAC8, KAT2B, KPNA2, LATS2, MDC1, MDM2, MDM4, MRC1, MSH2,
MUS81, NBN, NR4A1, PER3, PLK1, PLK3, POLR2L, PPP2CA, PPP2R1A, PPP2R2A, PPP2R2B, PPP2R5A, PPP2R5B, PPP2R5C, PPP2R5D, PPP2R5E, PSME3, RAD50, RAD9A, RB1, REV3L, RNF8, SIRT5, STAT1, STRAP,
TCF4, TP53, TRIM28, TSSK1B, VCP, XRCC1
